Organism: Homo sapiens
Source: miEAA, NPInter mature

microRNAs (5):
- hsa-miR-103a-2-5p
- hsa-miR-10a-3p
- hsa-miR-10b-3p
- hsa-miR-339-5p
- hsa-miR-486-3p

microRNA set: RP1-158P9.1
